# CNQX

Organism: Homo sapiens
Source: Probes & Drugs

Targets (9):
- LEF: biochemical pActivity 5.55
- ALOX15 (arachidonate 15-lipoxygenase): biochemical pActivity 4.8
- MAPT (microtubule associated protein tau): biochemical pActivity 5.6
- GRIA3 (glutamate ionotropic receptor AMPA type subunit 3): biochemical pActivity 6.25
- IMPA1 (inositol monophosphatase 1): biochemical pActivity 4.9
- GRIA1 (glutamate ionotropic receptor AMPA type subunit 1): biochemical pActivity 6.25
- GRIA2 (glutamate ionotropic receptor AMPA type subunit 2): biochemical pActivity 6.25
- GRIA4 (glutamate ionotropic receptor AMPA type subunit 4): biochemical pActivity 6.25
- CYP1A2 (cytochrome P450 family 1 subfamily A member 2): biochemical pActivity 4.45
